# DNA replication initiation

Organism: Homo sapiens
Source: Gene Ontology annotations
Aspect: biological process
Evidence codes: IBA biological aspect of ancestor; IDA direct assay; IEA electronic annotation; IMP mutant phenotype; NAS non-traceable author statement; TAS traceable author statement

The process in which DNA-dependent DNA replication is started; it begins when specific sequences, known as origins of replication, are recognized and bound by the origin recognition complex, followed by DNA unwinding.

Genes annotated directly (26):
- CDC34 (cell division cycle 34, ubiquitin conjugating enzyme): involved in, NAS PMID:8248134
- CDC45 (cell division cycle 45): involved in, TAS PMID:9660782; IEA; IBA
- CDC6 (cell division cycle 6): involved in, IEA; IBA
- GINS3 (GINS complex subunit 3): involved in, IBA
- LRWD1 (leucine rich repeats and WD repeat domain containing 1): involved in, TAS PMID:20932478
- MCM10 (minichromosome maintenance 10 replication initiation factor): involved in, IMP PMID:32865517; IEA; IBA
- MCM2 (minichromosome maintenance complex component 2): involved in, IMP PMID:16899510; IEA
- MCM3 (minichromosome maintenance complex component 3): involved in, TAS PMID:1549468; IEA
- MCM4 (minichromosome maintenance complex component 4): involved in, IEA
- MCM5 (minichromosome maintenance complex component 5): involved in, IEA; IBA
- MCM6 (minichromosome maintenance complex component 6): involved in, IEA
- MCM7 (minichromosome maintenance complex component 7): involved in, IEA; IBA
- NOC3L (NOC3 like DNA replication regulator): involved in, IBA
- ORC1 (origin recognition complex subunit 1): involved in, IDA PMID:16549788; TAS PMID:7502077; IBA
- ORC2 (origin recognition complex subunit 2): involved in, IDA PMID:16549788; TAS PMID:8808289; IBA
- ORC3 (origin recognition complex subunit 3): involved in, IDA PMID:16549788; IBA
- ORC4 (origin recognition complex subunit 4): involved in, IDA PMID:16549788; IMP PMID:9353276; IBA
- ORC5 (origin recognition complex subunit 5): involved in, IDA PMID:16549788; TAS PMID:9765232; IBA
- ORC6 (origin recognition complex subunit 6): involved in, IDA PMID:16549788; IBA
- POLA1 (DNA polymerase alpha 1, catalytic subunit): involved in, IDA PMID:2175912; IDA PMID:26975377
- POLA2 (DNA polymerase alpha 2, accessory subunit): involved in, IDA PMID:26975377; IBA; IEA
- PRIM1 (DNA primase subunit 1): involved in, IDA PMID:26975377; IEA
- PRIM2 (DNA primase subunit 2): involved in, IDA PMID:26975377; IBA; IEA
- PURA (purine rich element binding protein A): involved in, TAS PMID:1545807
- RPA4 (replication protein A4): involved in, TAS PMID:7760808
- TOPBP1 (DNA topoisomerase II binding protein 1): involved in, IBA

Complexes and other annotated entities (2):
- DNA polymerase alpha:primase complex: involved in, IDA PMID:26975377
- Nuclear origin recognition complex: involved in, IDA PMID:16549788

Further genes annotated to more specific terms (1):
CDT1

Identifier: GO:0006270
Synonyms: DNA-dependent DNA replication initiation
Parent terms: is a DNA metabolic process; part of DNA-templated DNA replication
Child terms with annotated genes: cell cycle DNA replication initiation (5)
